Organism: Homo sapiens
Source: Gene Ontology annotations
Aspect: biological process
Further genes annotated only to more specific terms: 694
Evidence codes: IBA biological aspect of ancestor; IDA direct assay; IEA electronic annotation; IEP expression pattern; IMP mutant phenotype; ISS sequence or structural similarity; NAS non-traceable author statement; TAS traceable author statement

Genes annotated directly (29):
- AIFM1 (apoptosis inducing factor mitochondria associated 1): involved in, IDA PMID:20111043
- ASCL1 (achaete-scute family bHLH transcription factor 1): involved in, ISS; IBA; IEA
- ATP2B2 (ATPase plasma membrane Ca2+ transporting 2): involved in, IDA PMID:11259493
- BRSK1 (BR serine/threonine kinase 1): involved in, ISS; ISS (occurs in cerebral cortex; results in acquisition of features of CNS neuron (sensu Vertebrata); occurs in hippocampal formation; results in acquisition of features of CNS neuron (sensu Vertebrata))
- BRSK2 (BR serine/threonine kinase 2): involved in, ISS; ISS (occurs in cerebral cortex; results in acquisition of features of CNS neuron (sensu Vertebrata); occurs in hippocampal formation; results in acquisition of features of CNS neuron (sensu Vertebrata))
- BTG4 (BTG anti-proliferation factor 4): involved in, TAS PMID:10995567
- CDK5 (cyclin dependent kinase 5): involved in, TAS PMID:21473899; ISS
- CTF1 (cardiotrophin 1): involved in, TAS PMID:7738033
- DTNB (dystrobrevin beta): involved in, IMP PMID:27223470; IBA
- ERCC6 (ERCC excision repair 6, chromatin remodeling factor): involved in, IMP PMID:24874740
- FBLL1 (fibrillarin like rRNA 2'-O-methyltransferase 1): involved in, NAS PMID:39570315
- FUT9 (fucosyltransferase 9): involved in, IDA PMID:17335083
- ITM2C (integral membrane protein 2C): involved in, IDA PMID:18452648
- MEF2C (myocyte enhancer factor 2C): involved in, IEP PMID:8455629; ISS
- MTPN (myotrophin): involved in, NAS PMID:12031792
- MYEF2 (myelin expression factor 2): involved in, IEP PMID:8455629
- NLGN4X (neuroligin 4 X-linked): involved in, NAS PMID:21278334
- NOP56 (NOP56 ribonucleoprotein): involved in, NAS PMID:39570315
- NOP58 (NOP58 ribonucleoprotein): involved in, NAS PMID:39570315
- NOVA2 (NOVA alternative splicing regulator 2): involved in, IMP PMID:32197073
- OPHN1 (oligophrenin 1): involved in, IMP (results in acquisition of features of motor neuron) PMID:27160703
- PCSK9 (proprotein convertase subtilisin/kexin type 9): involved in, IEA; ISS PMID:12552133
- PIN1 (peptidylprolyl cis/trans isomerase, NIMA-interacting 1): involved in, ISS (occurs in cerebral cortex; happens during embryo development)
- RNF112 (ring finger protein 112): involved in, IDA PMID:28684796; IEA
- RTN1 (reticulon 1): involved in, IEP PMID:9560466; IBA
- SNU13 (small nuclear ribonucleoprotein 13): involved in, NAS PMID:39570315
- SOX11 (SRY-box transcription factor 11): involved in, IEP PMID:10574465; IBA
- VXN (vexin): involved in, ISS; IBA; IEA
- WNT7B (Wnt family member 7B): involved in, IEP PMID:12429992; IBA

Genes annotated directly: involved in, IBA (67):
- ACSL3 (acyl-CoA synthetase long chain family member 3)
- ACSL4 (acyl-CoA synthetase long chain family member 4)
- ANOS1 (anosmin 1)
- ASCL2 (achaete-scute family bHLH transcription factor 2)
- EGFR (epidermal growth factor receptor)
- EMX1 (empty spiracles homeobox 1)
- EMX2 (empty spiracles homeobox 2)
- EN1 (engrailed homeobox 1)
- EN2 (engrailed homeobox 2)
- ERBB2 (erb-b2 receptor tyrosine kinase 2)
- ERBB3 (erb-b2 receptor tyrosine kinase 3)
- ERBB4 (erb-b2 receptor tyrosine kinase 4)
- GSX1 (GS homeobox 1)
- HDAC6 (histone deacetylase 6)
- HES5 (hes family bHLH transcription factor 5)
- ID1 (inhibitor of DNA binding 1)
- ID2 (inhibitor of DNA binding 2)
- ID4 (inhibitor of DNA binding 4)
- INSM1 (INSM transcriptional repressor 1)
- INSM2 (INSM transcriptional repressor 2)
- IRX1 (iroquois homeobox 1)
- IRX2 (iroquois homeobox 2)
- IRX3 (iroquois homeobox 3)
- IRX4 (iroquois homeobox 4)
- IRX5 (iroquois homeobox 5)
- IRX6 (iroquois homeobox 6)
- LHX1 (LIM homeobox 1)
- LHX2 (LIM homeobox 2)
- LHX3 (LIM homeobox 3)
- LHX4 (LIM homeobox 4)
- LHX5 (LIM homeobox 5)
- LHX6 (LIM homeobox 6)
- LHX8 (LIM homeobox 8)
- LHX9 (LIM homeobox 9)
- LMX1A (LIM homeobox transcription factor 1 alpha)
- MET (MET proto-oncogene, receptor tyrosine kinase)
- NNAT (neuronatin)
- NOTO (notochord homeobox)
- NR2E3 (nuclear receptor subfamily 2 group E member 3)
- OTP (orthopedia homeobox)
- PPP1CC (protein phosphatase 1 catalytic subunit gamma)
- RTN2 (reticulon 2)
- RTN3 (reticulon 3)
- RTN4 (reticulon 4)
- RUNX1 (RUNX family transcription factor 1)
- RUNX2 (RUNX family transcription factor 2)
- RUNX3 (RUNX family transcription factor 3)
- SNPH (syntaphilin)
- SOX1 (SRY-box transcription factor 1)
- SOX12 (SRY-box transcription factor 12)
- SOX14 (SRY-box transcription factor 14)
- SOX15 (SRY-box transcription factor 15)
- SOX2 (SRY-box transcription factor 2)
- SOX21 (SRY-box transcription factor 21)
- SOX3 (SRY-box transcription factor 3)
- SOX4 (SRY-box transcription factor 4)
- TUBA1B (tubulin alpha 1b)
- TUBA1C (tubulin alpha 1c)
- TUBA4A (tubulin alpha 4a)
- VAX1 (ventral anterior homeobox 1)
- VAX2 (ventral anterior homeobox 2)
- WNT1 (Wnt family member 1)
- WNT10A (Wnt family member 10A)
- WNT16 (Wnt family member 16)
- WNT4 (Wnt family member 4)
- WNT7A (Wnt family member 7A)
- WNT8A (Wnt family member 8A)

Genes annotated directly: involved in, ISS; IBA (13):
WNT6, WNT11, LMX1B, WNT9A, WNT3, WNT9B, WNT8B, WNT5A, WNT2B, WNT2, WNT10B, WNT5B, WNT3A

Genes annotated directly: involved in, IEA (29):
ADNP, ARX, ATF4, CEND1, COPS2, CTNNB1, DMD, DNMT3A, DPYSL5, FOS, GFRA1, GPC2, HDAC5, HES1, HIPK1, HIPK2, LRRK2, MBD1, MECP2, OLIG2, PAX6, PRDM12, S1PR1, SHH, ST8SIA2,
TRPC5, TUBB3, XRN2, ZIC3

Genes annotated directly: involved in, ISS (16):
- FZD5 (frizzled class receptor 5)
- FZD7 (frizzled class receptor 7)
- FZD4 (frizzled class receptor 4)
- DDIT4 (DNA damage inducible transcript 4)
- POU3F2 (POU class 3 homeobox 2)
- FZD3 (frizzled class receptor 3)
- FZD1 (frizzled class receptor 1)
- FZD8 (frizzled class receptor 8)
- SMARCA1 (SNF2 related chromatin remodeling ATPase 1)
- IL1RAPL1 (interleukin 1 receptor accessory protein like 1)
- RYK (receptor like tyrosine kinase)
- FZD10 (frizzled class receptor 10)
- FZD2 (frizzled class receptor 2)
- PTPRD (protein tyrosine phosphatase receptor type D)
- CDK5R1 (cyclin dependent kinase 5 regulatory subunit 1)
- POU4F2 (POU class 4 homeobox 2)

Genes annotated directly: involved in, IBA; IEA (4):
CASP3, ID3, MAP2K1, TUBA1A

Genes annotated directly: involved in, ISS; IEA (8):
BAIAP2 NTRK2 IER2 MYT1L NAP1L2 NIF3L1 LDB1 NRBP2

Complexes and other annotated entities (1):
- Box C/D snoRNA-Guided RNP methyltransferase complex, FBLL1 variant: involved in, NAS PMID:39570315

GO term: neuron differentiation
The process in which a relatively unspecialized cell acquires specialized features of a neuron.
Identifier: GO:0030182
Parent terms: is a cell differentiation; part of generation of neurons
Child terms with annotated genes: noradrenergic neuron differentiation (9); central nervous system neuron differentiation (114); hair cell differentiation (29); mechanoreceptor differentiation (33); photoreceptor cell differentiation (36); neuron fate commitment (25); neuron development (669); peripheral nervous system neuron differentiation (8); neuroendocrine cell differentiation (7); dopaminergic neuron differentiation (29); GABAergic neuron differentiation (14); glutamatergic neuron differentiation (7)
